Adherens junction
Gallus gallus, miEAA, KEGG mature

microRNAs (7):
gga-let-7a-5p, gga-let-7b, gga-miR-130a-3p, gga-miR-1467-5p, gga-miR-1623, gga-miR-1697, gga-miR-217-5p
